Compound: WAY-340506
Species: Homo sapiens
Database: Probes & Drugs

Targets (6):
- LMNA (lamin A/C): biochemical pActivity 4.45
- NPSR1 (neuropeptide S receptor 1): biochemical pActivity 5.0
- RORC (RAR related orphan receptor C): biochemical pActivity 4.45
- FBXO3 (F-box protein 3): biochemical pActivity 4.65
- FFP: biochemical pActivity 4.6
- PTPN11 (protein tyrosine phosphatase non-receptor type 11): biochemical pActivity 4.65
